Organism: Drosophila melanogaster
Source: FlyEnrichr library GO Biological Process GeneRIF
Set type: genes linked to the term through PubMed papers that mention both

Genes (14):
14-3-3epsilon bves ct Dhc64C Egfr grk Khc Klp10A Klp59D Lasp ncd osk pcm slbo

Gene set: pole cell migration (GO:0007280)
